Organism: Homo sapiens
Source: Harmonizome dataset DisGeNET Gene-Disease Associations
Set type: disease
Association: gene-disease associations curated from genetic association studies
Measurement: genetic association by data aggregation from genome-wide association and other genetic association studies

Genes (7):
- TNFRSF8 (TNF receptor superfamily member 8)
- AFP (alpha fetoprotein)
- KRAS (KRas proto-oncogene, GTPase)
- TP53 (tumor protein p53)
- BRAF (B-Raf proto-oncogene, serine/threonine kinase)
- EGFR (epidermal growth factor receptor)
- PTCH1 (patched 1)

Gene set: Mature Teratoma
Link: https://www.disgenet.org/browser/0/1/0/C1368910
